positive regulation of miRNA catabolic process (GO:2000627)
Homo sapiens, miEAA, GO Annotations indirect mature

microRNAs (99):
hsa-let-7a-5p hsa-let-7b-5p hsa-let-7d-5p hsa-miR-100-5p hsa-miR-101-3p hsa-miR-125a-5p hsa-miR-125b-5p hsa-miR-1277-5p hsa-miR-1304-3p hsa-miR-1307-3p hsa-miR-136-5p hsa-miR-140-5p hsa-miR-149-5p hsa-miR-151a-3p hsa-miR-1537-5p hsa-miR-155-5p hsa-miR-15b-5p hsa-miR-190a-3p hsa-miR-1915-3p hsa-miR-196a-5p hsa-miR-203a-3p hsa-miR-205-3p hsa-miR-21-5p hsa-miR-222-3p hsa-miR-2681-5p
hsa-miR-26a-5p hsa-miR-30a-5p hsa-miR-30b-5p hsa-miR-30c-5p hsa-miR-30d-5p hsa-miR-30e-5p hsa-miR-31-3p hsa-miR-3133 hsa-miR-3135b hsa-miR-3155a hsa-miR-3155b hsa-miR-3163 hsa-miR-3194-5p hsa-miR-323a-5p hsa-miR-335-5p hsa-miR-3529-5p hsa-miR-3652 hsa-miR-369-3p hsa-miR-370-3p hsa-miR-374a-5p hsa-miR-374b-5p hsa-miR-379-5p hsa-miR-380-5p hsa-miR-3922-5p hsa-miR-3927-3p
hsa-miR-410-3p hsa-miR-4284 hsa-miR-4423-5p hsa-miR-4430 hsa-miR-4453 hsa-miR-450b-5p hsa-miR-4536-5p hsa-miR-4538 hsa-miR-4638-5p hsa-miR-4666b hsa-miR-4676-5p hsa-miR-4718 hsa-miR-4726-3p hsa-miR-4753-5p hsa-miR-4772-3p hsa-miR-4781-3p hsa-miR-4795-5p hsa-miR-4797-5p hsa-miR-484 hsa-miR-498-5p hsa-miR-4999-5p hsa-miR-5011-3p hsa-miR-563 hsa-miR-5681b hsa-miR-5692b
hsa-miR-5692c hsa-miR-575 hsa-miR-576-3p hsa-miR-6076 hsa-miR-6083 hsa-miR-6501-5p hsa-miR-651-3p hsa-miR-652-3p hsa-miR-6722-5p hsa-miR-6741-3p hsa-miR-6764-5p hsa-miR-6797-3p hsa-miR-6831-5p hsa-miR-6838-3p hsa-miR-6840-3p hsa-miR-6858-3p hsa-miR-6885-3p hsa-miR-6890-3p hsa-miR-6893-3p hsa-miR-744-3p hsa-miR-7977 hsa-miR-8070 hsa-miR-876-3p hsa-miR-9-5p
